Organism: Homo sapiens
Source: Enrichr library DisGeNET
Set type: genes associated with a disease
Resource: https://www.disgenet.org

Genes (14):
FGFR3, RNU4ATAC, RMRP, SLC26A2, COL2A1, RPS19, COL11A2, INPPL1, SLC35D1, KAT6B, COL11A1, TBX15, FLNA, NKX3-2

Set: Hypoplastic ilia
